GO term: vesicle localization
Species: Gallus gallus
Database: Gene Ontology annotations
Description: Any process in which a vesicle or vesicles are transported to, and/or maintained in, a specific location.
Identifier: GO:0051648
Synonyms: cytoplasmic vesicle localization; establishment and maintenance of vesicle localization; vesicle localisation
Parent terms: is a organelle localization
Child terms with annotated genes: secretory granule localization (11); establishment of vesicle localization (57); pigment granule localization (8); synaptic vesicle localization (31)
Aspect: biological process
Evidence codes: IEA electronic annotation

Genes annotated directly (1):
- MYO1A (myosin IA): involved in, IEA

Further genes annotated to more specific terms (67):
- A0A8V0X654
- A0A8V0Y343
- A0A8V0ZNI0
- ACTN4 (actinin, alpha 4)
- AP3B2 (adaptor related protein complex 3 beta 2 subunit)
- AP3D1 (adaptor related protein complex 3 delta 1 subunit)
- AP3M1 (adaptor related protein complex 3 mu 1 subunit)
- AP3M2 (adaptor related protein complex 3 mu 2 subunit)
- AP3S1 (adaptor related protein complex 3 sigma 1 subunit)
- BICDL1 (BICD family like cargo adaptor 1)
- BLOC1S1 (biogenesis of lysosomal organelles complex 1 subunit 1)
- BLOC1S2 (biogenesis of lysosomal organelles complex 1 subunit 2)
- BLOC1S5 (biogenesis of lysosomal organelles complex 1 subunit 5)
- BLOC1S6 (biogenesis of lysosomal organelles complex 1 subunit 6)
- BSN (bassoon presynaptic cytomatrix protein)
- CADPS (calcium dependent secretion activator)
- CADPS2 (calcium dependent secretion activator 2)
- CCDC186 (coiled-coil domain containing 186)
- CDH2 (cadherin 2)
- COPS5 (COP9 signalosome subunit 5)
- CTBP1 (C-terminal binding protein 1)
- CTNNB1 (catenin beta 1)
- DNM1 (dynamin 1)
- DNM3 (dynamin 3)
- DTNBP1 (dystrobrevin binding protein 1)
- DYNC1I1 (dynein cytoplasmic 1 intermediate chain 1)
- F8A3 (coagulation factor VIII-associated 3)
- FNBP1L (formin binding protein 1 like)
- FYCO1 (FYVE and coiled-coil domain autophagy adaptor 1)
- GPR143 (G protein-coupled receptor 143)
- HAP1 (huntingtin associated protein 1)
- HTT (huntingtin)
- KIF16B (kinesin family member 16B)
- KIF1A (kinesin family member 1A)
- KIF1B (kinesin family member 1B)
- KIF28P (kinesin family member 28, pseudogene)
- KIF5B (kinesin family member 5B)
- LIN7C (lin-7 homolog C, crumbs cell polarity complex component)
- LOC107050879 (kinesin heavy chain)
- LOC415414 (unc-13-like)
- MREG (melanoregulin)
- MX1 (MX dynamin like GTPase 1)
- NDE1 (nudE neurodevelopment protein 1)
- NDEL1 (nudE neurodevelopment protein 1 like 1)
- PCLO (piccolo presynaptic cytomatrix protein)
- PDZD11 (PDZ domain containing 11)
- PPFIA2 (PTPRF interacting protein alpha 2)
- RAB11A (RAB11A, member RAS oncogene family)
- RAB17 (RAB17, member RAS oncogene family)
- RAB3A (RAB3A, member RAS oncogene family)
- RUFY4 (RUN and FYVE domain containing 4)
- SCRIB (scribble planar cell polarity protein)
- SNAP25 (synaptosome associated protein 25)
- SPG11 (vesicle trafficking associated, spatacsin)
- STXBP1 (syntaxin binding protein 1)
- SYN2 (synapsin II)
- SYT11 (synaptotagmin 11)
- SYT4 (synaptotagmin 4)
- TESK1 (testis associated actin remodelling kinase 1)
- TMEM230 (transmembrane protein 230)
- TOR1A (torsin family 1 member A)
- TRAK1 (trafficking kinesin protein 1)
- TRAK2 (trafficking kinesin protein 2)
- UNC13A (unc-13 homolog A)
- VAMP7 (vesicle associated membrane protein 7)
- VPS33A (VPS33A core subunit of CORVET and HOPS)
- VPS33B (VPS33B late endosome and lysosome associated)
